Organism: Mus musculus
Source: MSigDB 2026.2.Mm, GO molecular function

Members (19):
Spty2d1 Vps72 Myd88 Anp32e Smarcad1 Aplf Asf1a Jdp2 Daxx Prdm12 Nasp Hirip3 Chaf1a Ipo9 Supt16 Asf1b Ptma Nap1l1 Hira

Gene list: GOMF_HISTONE_CHAPERONE_ACTIVITY
histone chaperone activity
Exact source: GO:0140713
